Organism: Homo sapiens
Source: Harmonizome dataset HMDB Metabolites of Enzymes
Set type: metabolite
Association: protein-metabolite associations by manual literature curation
Measurement: association by literature curation

Genes (34):
DGAT1, MTTP, DGAT2, CPT1A, APOA4, APOC3, PNPLA4, APOA5, CETP, MGLL, MOGAT2, CPT1B, PNLIPRP1, LIPA, APOE, LIPG, LPL, CD36, LIPE, P4HB, CPT2, CES1, APOB, APOA1, LIPC,
MOGAT3, PNPLA3, PLB1, CEL, MOGAT1, SLC27A1, PNLIP, LIPF, PNLIPRP2

Set: TG(22:5(4Z,7Z,10Z,13Z,16Z)/22:1(13Z)/18:3(9Z,12Z,15Z))
Link: http://www.hmdb.ca/metabolites/HMDB55014
